Phenotype: decreased protein localization to eMTOC during vegetative growth
Species: Schizosaccharomyces pombe
Database: PomBase single-locus phenotype annotations
Description: A cell phenotype observed in the vegetative growth phase of the life cycle in which the localization of a protein to the equatorial microtubule organizing center is decreased.
Identifier: FYPO:0004980
Synonyms: decreased protein localisation to eMTOC during vegetative growth; decreased protein localization to equatorial microtubule organizing center during vegetative growth; reduced protein localization to eMTOC during vegetative growth
Parent terms: is a decreased protein localization to microtubule cytoskeleton during vegetative growth; is a abnormal protein localization to cortical microtubule cytoskeleton during vegetative growth

Genes whose perturbation gives this phenotype (1):
- alp4 (gamma tubulin complex GCP2 subunit Alp4): alp4-C(566-784) (partial_amino_acid_deletion, Overexpression, microscopy) PMID:16611237
